TET3 (tet methylcytosine dioxygenase 3)
Homo sapiens, ChEA3, ARCHS4 co-expression library

Content: the 300 genes whose expression follows the factor's most closely across public RNA-seq samples

Co-expressed genes (300):
CDKN1B BTG2 BMP15 KMT2D EP300 SP1 MTMR3 TCF20 KLF13 MCL1 TUBB8B PROSER1 SRRM2 PADI6 KDM2A BAZ2A NUFIP2 NLRP4 WNK1 DNMT1 KMT2B ANKRD33B HCFC1 NLRP13 KDM1B
SMCR8 PICALM SRCAP PBX2 MED13L AFF1 PRRC2A ATXN1L FBRS MYO9B POM121 CBL ZP2 SEC16A ARID1A NUP153 HIPK1 TRIP12 ATXN2L TENT4A MKNK2 PLAGL2 SETD1B SF1 ZNF217
NLRP9 CREBBP TRRAP ACIN1 BRWD3 MARK2 PPP1R9B ELF4 ACTL8 SEMA7A RIC1 UBR4 EHBP1L1 SMG1 LENG8 DOCK2 KDM5C ACCSL SREBF2 NBEAL2 PPRC1 BACH1 HUWE1 SMG7 IZUMO1R
DOT1L JARID2 PRRC2B GRK2 CDK12 PRPF8 IGF2R MED13 DICER1 PAK2 RAPGEF1 HNRNPUL1 SFPQ PTK2B AKAP11 TMEM131L ARHGEF2 AMBRA1 PCNX3 UBTF NSD2 CPSF7 UPF1 BLTP2 CNOT1
REXO1 ZNF646 IRF4 GEMIN5 USP7 NOP9 SPTA1 MYLIP NUP210 DDX17 TUBB8P7 WDR26 LMNB1 KDM6B HECTD4 UBR5 RBM33 USP32 GATAD2B RNF169 LNPEP MPEG1 LDB1 PATL1 ADAR
CHD4 PANK3 ILF3 ATP11B PRR12 CHD3 SSH2 MAML1 ZNF609 ZMIZ1 LARP1 TRIM25 TAF4 IGHD1-1 IGHD1-14 IGHD1-20 IGHD1-26 IGHD1-7 IGHD1OR15-1A IGHD1OR15-1B IGHD2-21 IGHD4-11 IGHD4-17 IGHD4-23 IGHD4-4
IGHD4OR15-4A IGHD4OR15-4B IGHD5-12 IGHD5-18 IGHD5-24 IGHD5-5 IGHD5OR15-5A IGHD5OR15-5B IGHD6-13 IGHD6-19 IGHD6-25 IGHD6-6 IGHD7-27 IGHVIII-22-2 TRBD1 TRDD1 TRDD2 TRDD3 NMTRS-TGA3-1 TRIM60P10Y ELOCP4 SLC6A6 RCOR1 SLC12A6 CCDC88C
SLC25A37 NSD1 ATXN7L3 IGHD3OR15-3A IGHD3OR15-3B TSPY21P ARAP1 SUPT6H KRTAP5-14P ELOCP13 KMT2C KSR1 POM121C TACC3 INCENP IKZF2 YWHAEP2 TNRC18 LCP1 BMP2K TSPY16P MTND3P3 GATAD2A KDM3B CIC
PPP6R1 TLE3 FNBP1 ABCB10 ZP4 GSE1 ELOCP9 ZP3 WEE2 PREX1 ZBTB7B ZBTB34 AFF4 TPRXL TYK2 ZNF840P CDY8P KHNYN HIRA TICRR IGHD2OR15-2A IGHD2OR15-2B UHRF1 ZMIZ2 CELF1
ACTR2 BRD1 SERTAD2 GTPBP1 NIN ADCY7 LY75 PPTC7 DNM2 DYRK1A SPEN TUBBP5 SF3A1 CMTR1 UQCR11 GSK3B ANKRD52 TLN1 IQGAP1 IQSEC1 MLLT6 MTND3P20 DOCK8 U2AF2 RERE
FOSL2 ZC3H12C ANK1 GAB2 ZAR1L RXRA IPO8 PTBP3 CRAMP1 CCDC6 DENND4B PHRF1 GDF9 FMNL1 RNF38 TFRC NR2C2 KPNA7 HNRNPU NCOA2 TUBB7P CRYBG1 DCAF15 NLRP5 H2BC12L
TRAPPC10 XPO7 RCC2 GCN1 TCF3 CHERP INPPL1 SH3BP2 SLC7A1 GIGYF1 IGHEP1 ELOCP10 ELOCP34 NCOR2 SNRNP200 RREB1 DENND11 TRAF3 FAM120A IGKV2D-36 RNF44 RAB35 RAI1 MED12 BRD2
